Lagopus lagopus: curated Gene Ontology annotations
Source: UniProt-GOA
Evidence codes: ISS sequence or structural similarity

apical part of cell (cellular component, GO:0045177)
- ZPC (Zona pellucida sperm-binding protein 3): located in, ISS (part of granulosa cell)

extracellular region (cellular component, GO:0005576)
- ZPC: located in, ISS

response to progesterone (biological process, GO:0032570)
- ZPC: involved in, ISS

response to testosterone (biological process, GO:0033574)
- ZPC: involved in, ISS
